Disease: developmental and epileptic encephalopathy 116
Species: Drosophila melanogaster
Database: Alliance of Genome Resources disease annotations
Description: A developmental and epileptic encephalopathy characterized by severe developmental delay, seizures, and white matter abnormalities but normal plasma and cerebrospinal fluid biochemistry that has material basis in heterozygous mutation in the GLUL gene on chromosome 1q25.3.
Identifier: DOID:0070545
Synonyms: DEE116; GLUTAMINE SYNTHETASE STABILIZATION DISORDER
Parent terms: is a autosomal dominant disease; is a developmental and epileptic encephalopathy; is a amino acid metabolic disorder
Evidence codes: IEA electronic annotation

Associated genes (2):
- Gs2 (Glutamine synthetase 2): implicated via orthology, IEA based on GLUL (Hsa)
- Gs1 (Glutamine synthetase 1): implicated via orthology, IEA based on GLUL (Hsa)
